histone H3K9 dimethyltransferase activity
Homo sapiens, Gene Ontology annotations

Catalysis of the reaction: L-lysyl9-[histone H3] + 2 S-adenosyl-L-methionine = 2 H+ + N6,N6-dimethyl-L-lysyl9-[histone H3] + 2 S-adenosyl-L-homocysteine. This reaction is the successive addition of two methyl groups to the unmethylated lysine residue at position 9 of histone H3, producing histone H3K9me2.

Identifier: GO:0140942
Synonyms: histone H3K9 dimethylase activity; histone H3K9 mono/dimethylase activity; histone lysine N-dimethyltransferase activity (H3-K9 specific)
Parent terms: is a histone H3K9 methyltransferase activity
Aspect: molecular function
Evidence codes: IDA direct assay; IEA electronic annotation

Genes annotated directly (1):
- SETDB1 (SET domain bifurcated histone lysine methyltransferase 1): enables, IDA (occurs in cytoplasm) PMID:26405197; IEA
